GO term: epithelial cell proliferation
Species: Homo sapiens
Database: Gene Ontology annotations
Description: The multiplication or reproduction of epithelial cells, resulting in the expansion of a cell population. Epithelial cells make up the epithelium, the covering of internal and external surfaces of the body, including the lining of vessels and other small cavities. It consists of cells joined by small amounts of cementing substances.
Identifier: GO:0050673
Parent terms: is a cell population proliferation
Child terms with annotated genes: endothelial cell proliferation (23); mammary gland epithelial cell proliferation (2); keratinocyte proliferation (10); type B pancreatic cell proliferation (6); urothelial cell proliferation (1); epithelial cell proliferation involved in lung morphogenesis (1); epithelial cell proliferation involved in salivary gland morphogenesis (2); epithelial cell proliferation involved in prostate gland development (1); hepatocyte proliferation (5); melanocyte proliferation (5); epithelial cell proliferation involved in renal tubule morphogenesis (2)
Aspect: biological process
Evidence codes: IBA biological aspect of ancestor; IDA direct assay; IEA electronic annotation; IEP expression pattern; ISS sequence or structural similarity

Genes annotated directly (5):
- CLDN18 (claudin 18): involved in, ISS; IEA
- FGF10 (fibroblast growth factor 10): involved in, IDA PMID:19224135
- RETNLB (resistin like beta): involved in, IEP (occurs in intestinal epithelial cell) PMID:11209052; IBA
- YAP1 (Yes1 associated transcriptional regulator): involved in, ISS; IEA
- C6orf89 (chromosome 6 open reading frame 89): involved in, IDA PMID:21857995

Genes annotated directly: involved in, IEA (4):
- FABP7 (fatty acid binding protein 7)
- JUND (JunD proto-oncogene, AP-1 transcription factor subunit)
- KIT (KIT proto-oncogene, receptor tyrosine kinase)
- NRBP1 (nuclear receptor binding protein 1)

Further genes annotated to more specific terms (56):
- ACVRL1 (activin A receptor like type 1)
- BAD (BCL2 associated agonist of cell death)
- BGLAP (bone gamma-carboxyglutamate protein)
- BMP4 (bone morphogenetic protein 4)
- BMPER (BMP binding endothelial regulator)
- BMPR2 (bone morphogenetic protein receptor type 2)
- BTBD10 (BTB domain containing 10)
- CALCA (calcitonin related polypeptide alpha)
- CCN3 (cellular communication network factor 3)
- CD34 (CD34 molecule)
- CDH13 (cadherin 13)
- CEBPB (CCAAT enhancer binding protein beta)
- CFAP100 (cilia and flagella associated protein 100)
- CLEC12B (C-type lectin domain family 12 member B)
- DLG1 (discs large MAGUK scaffold protein 1)
- EPHA2 (EPH receptor A2)
- EREG (epiregulin)
- ERN1 (endoplasmic reticulum to nucleus signaling 1)
- FAP (fibroblast activation protein alpha)
- FERMT1 (FERM domain containing kindlin 1)
- FGFR2 (fibroblast growth factor receptor 2)
- FGL1 (fibrinogen like 1)
- HMGB1 (high mobility group box 1)
- HMOX1 (heme oxygenase 1)
- ID2 (inhibitor of DNA binding 2)
- IL17A (interleukin 17A)
- IL6 (interleukin 6)
- ITGB1BP1 (integrin subunit beta 1 binding protein 1)
- KLK8 (kallikrein related peptidase 8)
- KRT2 (keratin 2)
- LOXL2 (lysyl oxidase like 2)
- MEF2C (myocyte enhancer factor 2C)
- MMP14 (matrix metallopeptidase 14)
- MTSS1 (MTSS I-BAR domain containing 1)
- NFKBIZ (NFKB inhibitor zeta)
- NKX3-1 (NK3 homeobox 1)
- NKX6-1 (NK6 homeobox 1)
- NOX5 (NADPH oxidase 5)
- NRARP (NOTCH regulated ankyrin repeat protein)
- OR51E2 (olfactory receptor family 51 subfamily E member 2)
- PRKX (protein kinase cAMP-dependent X-linked catalytic subunit)
- PROK1 (prokineticin 1)
- PROK2 (prokineticin 2)
- RPS6KA1 (ribosomal protein S6 kinase A1)
- SDR16C5 (short chain dehydrogenase/reductase family 16C member 5)
- SEMA5A (semaphorin 5A)
- SERPINB1 (serpin family B member 1)
- SOX9 (SRY-box transcription factor 9)
- TBX2 (T-box transcription factor 2)
- TEK (TEK receptor tyrosine kinase)
- TGFA (transforming growth factor alpha)
- TGFBR1 (transforming growth factor beta receptor 1)
- THAP1 (THAP domain containing 1)
- WNT16 (Wnt family member 16)
- WNT5A (Wnt family member 5A)
- XBP1 (X-box binding protein 1)
